secondary active transmembrane transporter activity
Macaca mulatta, Gene Ontology annotations

Enables the transfer of a solute from one side of a membrane to the other, up its concentration gradient. The transporter binds the solute and undergoes a series of conformational changes. Transport works equally well in either direction and is driven by a chemiosmotic source of energy, not direct ATP coupling. Secondary active transporters include symporters and antiporters.

Identifier: GO:0015291
Synonyms: coupled carrier; electrochemical potential-driven transporter activity; porter activity; porters; secondary carrier-type facilitators
Parent terms: is a active transmembrane transporter activity
Child terms with annotated genes: phosphate transmembrane transporter activity (21); tricarboxylate secondary active transmembrane transporter activity (1); proton-dependent oligopeptide secondary active transmembrane transporter activity (2); secondary active sulfate transmembrane transporter activity (10); uniporter activity (8); symporter activity (108); antiporter activity (110); thyroid hormone transmembrane transporter activity (7); secondary active monocarboxylate transmembrane transporter activity (15)
Aspect: molecular function
Evidence codes: IBA biological aspect of ancestor; IEA electronic annotation

Genes annotated directly (1):
- SLCO2B1 (solute carrier organic anion transporter family member 2B1): enables, IEA; IBA

Genes annotated directly: enables, IBA (8):
- SLCO1A2 (solute carrier organic anion transporter family member 1A2)
- SLCO1B3 (solute carrier organic anion transporter family member 1B3)
- SLCO1C1 (solute carrier organic anion transporter family member 1C1)
- SLCO2A1 (solute carrier organic anion transporter family member 2A1)
- SLCO3A1 (solute carrier organic anion transporter family member 3A1)
- SLCO4C1 (solute carrier organic anion transporter family member 4C1)
- SLCO5A1 (solute carrier organic anion transporter family member 5A1)
- SLCO6A1 (solute carrier organic anion transporter family member 6A1)

Genes annotated directly: enables, IEA (5):
- SLC17A6 (solute carrier family 17 member 6)
- SLC17A7 (solute carrier family 17 member 7)
- SLC17A8 (solute carrier family 17 member 8)
- SLC4A10 (solute carrier family 4 member 10)
- SLC4A5 (solute carrier family 4 member 5)

Further genes annotated to more specific terms (218):
ANKH CDH17 CHP1 CLCN3 CLCN4 CLCN7 CTNS GHITM LETM1 LOC114669760 LOC695041 LOC719811 MCU MFSD1 MFSD12 MFSD2A MFSD2B SLC10A1 SLC10A2 SLC10A4 SLC10A5 SLC10A6 SLC11A1 SLC11A2 SLC12A1
SLC12A2 SLC12A3 SLC12A4 SLC12A5 SLC12A6 SLC12A7 SLC12A8 SLC12A9 SLC13A1 SLC13A2 SLC13A3 SLC13A4 SLC13A5 SLC15A1 SLC15A2 SLC15A4 SLC16A1 SLC16A10 SLC16A12 SLC16A2 SLC16A3 SLC16A7 SLC17A1 SLC17A4 SLC17A5
SLC17A9 SLC18A1 SLC18A2 SLC18A3 SLC18B1 SLC19A1 SLC1A1 SLC1A2 SLC1A3 SLC1A4 SLC1A5 SLC1A6 SLC1A7 SLC20A1 SLC20A2 SLC22A6 SLC22A8 SLC23A1 SLC23A2 SLC24A1 SLC24A2 SLC24A3 SLC24A4 SLC24A5 SLC25A1
SLC25A11 SLC25A12 SLC25A13 SLC25A14 SLC25A15 SLC25A18 SLC25A23 SLC25A24 SLC25A25 SLC25A26 SLC25A3 SLC25A30 SLC25A31 SLC25A4 SLC25A41 SLC25A42 SLC25A43 SLC25A5 SLC26A1 SLC26A11 SLC26A2 SLC26A3 SLC26A4 SLC26A5 SLC26A6
SLC26A7 SLC26A8 SLC26A9 SLC28A1 SLC28A2 SLC28A3 SLC2A13 SLC30A1 SLC30A10 SLC30A2 SLC30A8 SLC32A1 SLC34A1 SLC34A2 SLC34A3 SLC35A1 SLC35C1 SLC35D1 SLC35D2 SLC35D3 SLC35D4 SLC35E1 SLC35E2 SLC35E3 SLC35E4
SLC35H1 SLC36A1 SLC36A2 SLC36A3 SLC37A1 SLC37A2 SLC37A4 SLC38A2 SLC38A3 SLC38A4 SLC38A5 SLC38A7 SLC39A10 SLC39A12 SLC39A14 SLC39A4 SLC39A5 SLC39A6 SLC39A8 SLC41A1 SLC41A3 SLC45A1 SLC45A2 SLC45A3 SLC45A4
SLC46A1 SLC47A1 SLC47A2 SLC4A1 SLC4A11 SLC4A2 SLC4A3 SLC4A4 SLC4A7 SLC4A8 SLC4A9 SLC5A1 SLC5A10 SLC5A12 SLC5A2 SLC5A3 SLC5A5 SLC5A6 SLC5A7 SLC5A8 SLC5A9 SLC6A1 SLC6A11 SLC6A12 SLC6A13
SLC6A14 SLC6A15 SLC6A16 SLC6A17 SLC6A18 SLC6A19 SLC6A2 SLC6A20 SLC6A3 SLC6A4 SLC6A5 SLC6A6 SLC6A7 SLC6A8 SLC6A9 SLC7A11 SLC7A5 SLC7A6 SLC7A8 SLC7A9 SLC8A1 SLC8A2 SLC8A3 SLC8B1 SLC9A1
SLC9A2 SLC9A3 SLC9A4 SLC9A5 SLC9A6 SLC9A7 SLC9A8 SLC9A9 SLC9B1 SLC9B2 SLC9C1 SLC9C2 SLC9D1 SLCO4A1 SPNS1 TMEM65 UCP2 XPR1
